Organism: Homo sapiens
Source: Enrichr library PFOCR Pathways 2023
Set type: genes read from a pathway figure of a published paper
Resource: https://pfocr.wikipathways.org/

Genes (9):
BNIP3, FUNDC1, NBR1, NUFIP1, PRKN, TAX1BP1, TFEB, TSC1, TSC2

Gene list: PMC6892982 F1
Study: PMC6892982
